GOBP_POSITIVE_REGULATION_OF_B_CELL_DIFFERENTIATION
Homo sapiens, MSigDB 2026.2.Hs, GO biological process

positive regulation of B cell differentiation

Exact source: GO:0045579

Members (12):
- XBP1 (X-box binding protein 1)
- NCKAP1L (NCK associated protein 1 like)
- INPP5D (inositol polyphosphate-5-phosphatase D)
- SPI1 (Spi-1 proto-oncogene)
- DDRGK1 (DDRGK domain containing 1)
- CD27 (CD27 molecule)
- PCID2 (PCI domain containing 2)
- IL2 (interleukin 2)
- MMP14 (matrix metallopeptidase 14)
- IL10 (interleukin 10)
- SYK (spleen associated tyrosine kinase)
- BTK (Bruton tyrosine kinase)
